sulfide absent from cell
Schizosaccharomyces pombe, PomBase single-locus phenotype annotations

A cell phenotype observed in the vegetative growth phase of the life cycle in which the amount of (S2-, also called acid labile sulfide) measured in a cell is too low to detect.

Identifier: FYPO:0003693
Synonyms: sulfide absent from cell during vegetative growth; sulfide ions absent from cell; sulphide absent from cell
Parent terms: is a substance absent from cell during vegetative growth; is a decreased cellular sulfide level

Genes whose perturbation gives this phenotype (1):
- sir1 (sulfite reductase beta subunit Sir1): sir1delta (deletion, Substance quantification) PMID:18808426
